# decreased number of large peripheral myelinated nerve fibers

Organism: Homo sapiens
Source: Harmonizome dataset HPO Gene-Disease Associations
Set type: phenotype
Association: gene-phenotype associations by mapping disease genes to disease phenotypes
Measurement: association by data aggregation

A reduced number of large myelinated nerve fibers. (Human Phenotype Ontology, HP_0003387)

Genes (10):
ELP1, SACS, PRX, SH3TC2, HK1, GDAP1, PLEKHG5, APTX, SPTLC1, HSPB8

Link: http://compbio.charite.de/hpoweb/showterm?id=HP:0003387
